Disease: Clinodactyly of the 5th finger
Species: Homo sapiens
Database: DisGeNET, all sources
UMLS: C1850049
Class: Congenital Abnormality

Score 0.3 or more (1):
SOX4

Score 0.1 to 0.3 (283):
ABL1 ACVR1 JAG1 AKT1 RERE ATR ATRX BCR BLM BMP2 BMPR1B BRCA1 BRAF BRCA2 BUB1 BUB1B RUNX2 CDC6 CENPE CHRNA7 COL11A1 CREBBP CRKL NKX2-5 DHPS
DMD DPAGT1 SLC26A2 DVL1 DVL3 DYRK1A EFNB1 ELN EP300 ERCC4 EVC MECOM EXT2 FANCA FANCC FANCD2 FANCE BPTF FANCB FANCF FANCG GPC4 FGD1 FGF10 FGFR3
FGFR2 FOXG1 FLII FLNB AFF2 FUCA1 FZD2 GABRD GATA4 GATA6 GDF1 GJA1 GJA5 GPC3 GNAQ GTF2I HIC1 HOXA11 HOXA13 HOXD13 IGF1 IGF2 IHH KCNJ2 KRAS
L1CAM LIG4 LIMK1 LMX1B MECP2 KMT2A NONO NRAS ROR2 ORC1 ORC4 PAFAH1B1 PCNT PIGH PITX1 MAPK1 MASP1 PTCH1 PTEN PTH1R PTPN11 RAD21 RAD51 RAD51C RAF1
RALA RASA2 RB1 RBBP8 REV3L RFC2 RIT1 RRAS SALL1 SHH SHOX SIM1 SKI SNRPB SOS1 SOS2 CDKL5 STXBP1 TBX1 TBX15 TCF20 TFAP2A TFAP2B TRIO TRPS1
TWIST1 UBE3A CLIP2 WNT5A XRCC2 XRCC4 YWHAE KAT6A HMGA2 GDF5 LZTR1 SMC1A NAA10 TRRAP CDC45 CUL4B OFD1 KCNAB2 CDK13 TP63 SYNGAP1 BAZ1B SMC3 BUB3 NOG
TRIP13 PIGL TBX4 MACROH2A1 GABBR2 GTF2IRD1 CEP57 SEMA3E HDAC4 EIF4A3 CUL7 RBM8A AMMECR1 SLC12A6 HUWE1 PQBP1 CD96 TRAIP CITED2 EMG1 MAD2L2 SLC9A6 DEAF1 EBP PLK4
STAG2 RAI1 WDR4 SRCAP PNPLA6 KPTN MAN1B1 MRAS PUF60 NTNG1 CHSY1 MORC2 RAB18 CEP152 KDM1A IQSEC2 PLXND1 KDM6B MAPK8IP3 PACS2 SATB2 OBSL1 SPECC1L ZFPM2 TGDS
KAT6B PIGN LEMD3 ORC6 NIPBL SIN3A WIPI2 ZBTB20 TBL2 UBE2T ANKRD11 DONSON KCNK4 GMNN IFT52 NIN DACT1 RAB23 RNF216 BCOR NSUN2 FANCL RFWD3 CEP55 SETD5
FANCI CHD7 PACS1 IFT122 MBD5 CPAP HDAC8 ZC4H2 TBC1D24 ARID1B WDR35 FANCM WDR19 TRPV4 PIEZO2 PRDM16 SMOC1 XYLT1 LMBR1 NXN NUP37 PALB2 EHMT1 SLC2A10 CDT1
TRAPPC9 CCDC8 BRIP1 ATRIP SLX4 SLC9A7 SHANK3 DRC2 UBE3B CCNQ PIGS IFT43 NACC1 C12orf57 CANT1 EVC2 NKX2-6 AMER1 GATA5 A2ML1 B3GLCT CKAP2L ESCO2 VPS13B UBR1
BRAT1 EBF3 H19 UNC80 SH3PXD2B KIF7 BHLHA9 RNU4ATAC
